PPM1A
Homo sapiens, miEAA, NPInter mature

microRNAs (28):
- hsa-miR-548c-3p
- hsa-miR-23b-3p
- hsa-miR-29a-3p
- hsa-miR-1282
- hsa-miR-485-3p
- hsa-miR-140-3p
- hsa-miR-2054
- hsa-miR-487a-3p
- hsa-miR-4327
- hsa-miR-4311
- hsa-miR-24-1-5p
- hsa-miR-4272
- hsa-miR-624-3p
- hsa-miR-3065-3p
- hsa-miR-4294
- hsa-miR-24-2-5p
- hsa-miR-548d-3p
- hsa-miR-664a-3p
- hsa-miR-154-3p
- hsa-miR-584-5p
- hsa-miR-92a-1-5p
- hsa-miR-1243
- hsa-miR-3198
- hsa-miR-338-3p
- hsa-miR-4252
- hsa-miR-203a-3p
- hsa-miR-607
- hsa-miR-4309
